Blood Vessel Diameter Maintenance (GO:0097746)
Homo sapiens, Enrichr library GO Biological Process 2026

Set type: genes annotated to a Gene Ontology biological process
Resource: http://www.geneontology.org/

Genes (45):
- ACE (angiotensin I converting enzyme)
- ACE2 (angiotensin converting enzyme 2)
- ADCY6 (adenylate cyclase 6)
- ADORA2B (adenosine A2b receptor)
- AGT (angiotensinogen)
- AGTR1 (angiotensin II receptor type 1)
- AGTR2 (angiotensin II receptor type 2)
- BDKRB2 (bradykinin receptor B2)
- CALCA (calcitonin related polypeptide alpha)
- CPS1 (carbamoyl-phosphate synthase 1)
- CRP (C-reactive protein)
- ECE1 (endothelin converting enzyme 1)
- EDN1 (endothelin 1)
- EDN2 (endothelin 2)
- EDN3 (endothelin 3)
- EDNRA (endothelin receptor type A)
- EDNRB (endothelin receptor type B)
- F2RL1 (F2R like trypsin receptor 1)
- GAB1 (GRB2 associated binding protein 1)
- GCLC (glutamate-cysteine ligase catalytic subunit)
- GCLM (glutamate-cysteine ligase modifier subunit)
- GPER1 (G protein-coupled estrogen receptor 1)
- HTR2B (5-hydroxytryptamine receptor 2B)
- INS (insulin)
- ITGB1BP1 (integrin subunit beta 1 binding protein 1)
- KCNMA1 (potassium calcium-activated channel subfamily M alpha 1)
- KCNMB2 (potassium calcium-activated channel subfamily M regulatory beta subunit 2)
- KCNMB4 (potassium calcium-activated channel subfamily M regulatory beta subunit 4)
- KEL (Kell metallo-endopeptidase (Kell blood group))
- KLF2 (KLF transcription factor 2)
- KNG1 (kininogen 1)
- NOS1 (nitric oxide synthase 1)
- NOS3 (nitric oxide synthase 3)
- NPPB (natriuretic peptide B)
- NPR1 (natriuretic peptide receptor 1)
- PECAM1 (platelet and endothelial cell adhesion molecule 1)
- PER2 (period circadian regulator 2)
- PTPN11 (protein tyrosine phosphatase non-receptor type 11)
- ROCK1 (Rho associated coiled-coil containing protein kinase 1)
- ROCK2 (Rho associated coiled-coil containing protein kinase 2)
- S100A1 (S100 calcium binding protein A1)
- SCARB1 (scavenger receptor class B member 1)
- SCPEP1 (serine carboxypeptidase 1)
- SERPINF2 (serpin family F member 2)
- SRC (SRC proto-oncogene, non-receptor tyrosine kinase)
